Antitumor agent-120
Homo sapiens, Probes & Drugs

Targets (4):
- GFER (growth factor, augmenter of liver regeneration): biochemical pActivity 5.01
- KMT2A (lysine methyltransferase 2A): biochemical pActivity 4.7
- MEN1 (menin 1): biochemical pActivity 4.7
- RORC (RAR related orphan receptor C): biochemical pActivity 4.75
